Transcription factor: ARNTL (basic helix-loop-helix ARNT like 1)
Species: Homo sapiens
Database: ChEA3 tissue library, urinary
Content: genes co-expressed with the factor in samples of this tissue

Co-expressed genes (300):
MTM1 MBD2 TDRD7 STK10 TUT7 RP11-762I7.5 CTD-2026G22.1 AL109923.1 AMPD3 RMC1 BECN1 SCGB2B2 ELF1 FKBP15 KLHL2 RNF19B JAK2 ARPC2 ZMYND15 GVINP1 CEP295NL RP11-548K23.11 MYO16 WDR44 HERPUD2
HIPK1 PTPN12 GOLGA1 LCP1 RNF111 ABI1 HIVEP1 RP11-289I10.3 CCSER2 IGHVII-22-1 OR10AK1P RP11-153F5.2 USP9YP18 CTD-2230M5.1 RP11-552J9.14 LCE3B USP9YP23 GXYLT1P1 RP11-726G23.6 RP11-536P16.8 USP9YP16 RP11-415H23.4 RP11-716D19.1 RP13-77O11.12 RP11-564H18.1
DASS-397D15.5 MBNL1 RBMY2UP GU182339.12 GU182347.12 TRDJ1 RP11-552J9.13 CH17-223I5.10 IGHVII-62-1 MTND1P1 RP11-1437A8.2 RP11-366N18.5 USP9YP27 AC006328.9 AC007322.5 NDEL1 RPS29P28 DUXAP11 USP9YP11 MTCYBP6 AC017019.1 IGHVII-65-1 RP1-91N13.1 RP11-1437A8.7 RP11-23E10.7
RP11-100N3.2 IGHVIII-5-1 RP11-932O9.3 RP11-552E4.4 RP11-107P7.2 RP11-395E19.5 RAB9AP2 RAB9AP5 USP9YP12 AC106901.1 GU182353.5 AF196972.10 CDY8P ELOCP12 ELOCP6 MTND1P12 RP11-450H5.3 AC005042.1 AC006499.9 AC008622.1 AC008641.1 AC010518.3 AC011380.1 AC012363.1 AC015818.6
AC016734.1 AC018902.1 AC022210.1 AC026449.1 AC055866.1 AC069499.1 AC073130.2 AC087499.8 AC096649.1 AC104581.1 AC105009.1 AC126407.1 AL135842.1 AL138751.1 AL158839.1 AL162426.1 AL356135.1 AP001888.1 CH17-184J24.2 CH17-184J24.3 CH17-184J24.4 CH17-220P3.1 CH17-220P3.2 CH17-220P3.3 CR759815.1
CR847794.1 CT476828.1 CT476828.10 CT476828.12 CT476828.13 CT476828.14 CT476828.16 CT476828.17 CT476828.18 CT476828.19 CT476828.2 CT476828.23 CT476828.24 CT476828.25 CT476828.3 CT476828.4 CT476828.6 CT476828.9 CTD-3216D2.4 DASS-397D15.4 GU182339.6 GU182354.3 GU182358.3 IGHD1-1 IGHD1-14
IGHD1-20 IGHD1-26 IGHD1-7 IGHD1OR15-1A IGHD1OR15-1B IGHD2-21 IGHD2-8 IGHD4-11 IGHD4-17 IGHD4-23 IGHD4-4 IGHD4OR15-4A IGHD4OR15-4B IGHD5-12 IGHD5-18 IGHD5-24 IGHD5-5 IGHD5OR15-5A IGHD5OR15-5B IGHD6-13 IGHD6-19 IGHD6-25 IGHD6-6 IGHD7-27 IGHV1OR16-2
IGHVIII-22-2 NMTRS-TGA3-1 OFD1P13Y RP1-66C13.2 RP11-144A16.5 RP11-145M9.2 RP11-157B13.10 RP11-23E10.5 RP11-324E6.8 RP11-32B5.4 RP11-432M8.4 RP11-467N20.8 RP11-483E23.12 RP11-536P16.11 RP11-733D4.2 RP6-166C19.17 RP6-166C19.18 RP6-166C19.20 RP6-166C19.23 SPDYE13 TRBD1 TRDD1 TRDD2 TRDD3 TSPY16P
USP9YP24 WI2-1043J20.1 XXBAC-BCX105G6.11 ELOCP10 ELOCP34 RP11-17E15.1 RP1-85D24.4 REXO1L10P ELOCP35 RP1-197O17.3 RP11-390C19.1 RP11-790L1.3 RP11-586K12.7 CTD-2533K21.2 GU182354.5 AC010154.2 IGKV3-25 ZNF143 IGHVIII-5-2 RP11-529A4.15 LINC03052 RP11-485B17.3 RP11-441G8.1 IGHVIII-25-1 RP13-34L8.8
IGKV3D-34 RP11-373F14.1 RP11-147B8.3 SSH2 RP11-507A3.1 RP11-677O4.5 CDY12P CDY13P OR4R1P YWHAEP2 RP11-856M7.7 AC010086.5 CTD-2331H12.9 MTND4LP25 HPRT1P3 RP11-56L13.6 AC008834.2 IGKV2D-19 DEFA7P CTD-2054H24.1 KB-1410C5.4 RP11-175M2.1 RP11-248E9.4 RIN2 PNPLA4P1
TEX28P1 TEX28P2 GPR68 HSFY7P HSFY8P RP11-321E2.11 ELOCP11 ELOCP16 WASHC3 CH17-223I5.7 RPS28P1 REXO1L9P HLA-S VCPIP1 IGHD2-15 IGHD3-3 LYST UBDP1 CTB-50E14.5 RP11-402J7.2 OR5BM1P RP11-474O21.2 RAB9AP4 RP11-27G13.5 IGHD3-9
AC008173.1 RP11-313I2.8 GNG5P5 MTND4LP19 AC004866.1 RP11-576N17.6 ZNF114P1 AP000351.1 RP11-536P16.4 MTND3P3 PDE4B ARL2BPP10 ELMO1 RP11-241N4.2 RP11-726G23.8 TRBV5-2 CTC-550B14.10 RP11-630H24.3 RP11-683L23.6 RP3-380C13.2 MED13P1 NDST2 STAT5A DAPP1 IGHVII-15-1
